Organism: Homo sapiens
Source: Enrichr library Rummagene transcription factors
Set type: gene sets mined from supplementary tables of open-access papers
Resource: https://rummagene.com/

Genes (20):
- GPATCH11 (G-patch domain containing 11)
- NFASC (neurofascin)
- ANXA2P2 (annexin A2 pseudogene 2)
- ANXA2 (annexin A2)
- CD34 (CD34 molecule)
- UPB1 (beta-ureidopropionase 1)
- PRPS1 (phosphoribosyl pyrophosphate synthetase 1)
- THSD1 (thrombospondin type 1 domain containing 1)
- SMNDC1 (survival motor neuron domain containing 1)
- SPIDR (scaffold protein involved in DNA repair)
- DUSP1 (dual specificity phosphatase 1)
- LY9 (lymphocyte antigen 9)
- NUDCD1 (NudC domain containing 1)
- EEF1B2 (eukaryotic translation elongation factor 1 beta 2)
- OR2B11 (olfactory receptor family 2 subfamily B member 11)
- ZNF202 (zinc finger protein 202)
- PKNOX2 (PBX/knotted 1 homeobox 2)
- KIZ (kizuna centrosomal protein)
- RGS19 (regulator of G protein signaling 19)
- VAT1 (vesicle amine transport 1)

Set: PMC10363146-41598 2023 38681 MOESM1 ESM.pdf-441-ZNF142 ZNF142
Study: PMC10363146
